GO term: allulose 6-phosphate 3-epimerase activity
Species: Escherichia coli K-12
Database: Gene Ontology annotations
Description: Catalysis of the reaction: D-allulose 6-phosphate = keto-D-fructose 6-phosphate.
Identifier: GO:0034700
Parent terms: is a racemase and epimerase activity, acting on carbohydrates and derivatives
Aspect: molecular function
Evidence codes: IDA direct assay; IEA electronic annotation

Genes annotated directly (1):
- alsE (D-allulose-6-phosphate 3-epimerase): enables, IDA PMID:18700786; IEA
